# Colon_Solmi08_34genes

Organism: Homo sapiens
Source: GeneSigDB
Tissue: Colon
Study organism: Human
Platform: Custom cDNA Array
Source paper: PMID 18691415, Table5a1

Table 5a. Significantly down regulated genes for Cx10 treatment Genes were selected with p-values < 0.05 and a fold change above 2 (Up-regulated) or below «(Down-regulated) in both cell lines. E = Epidermal growth factor 10 nmol/L; Cx10 = cetuximab 10 nmol/L; Gb = gefitinib 1?mol/L.

Genes (29):
- AP2S1 (adaptor related protein complex 2 subunit sigma 1)
- APBA3 (amyloid beta precursor protein binding family A member 3)
- ATP5F1E (ATP synthase F1 subunit epsilon)
- ATP5MC1 (ATP synthase membrane subunit c locus 1)
- ATP5MG (ATP synthase membrane subunit g)
- ATP5MJ (ATP synthase membrane subunit j)
- ATP5MK (ATP synthase membrane subunit k)
- BCAS3 (BCAS3 microtubule associated cell migration factor)
- CASP4 (caspase 4)
- CHCHD6 (coiled-coil-helix-coiled-coil-helix domain containing 6)
- CYC1 (cytochrome c1)
- FAM222A (family with sequence similarity 222 member A)
- FBLN1 (fibulin 1)
- FOXB1 (forkhead box B1)
- GPR27 (G protein-coupled receptor 27)
- HINT1 (histidine triad nucleotide binding protein 1)
- HSH2D (hematopoietic SH2 domain containing)
- KIF1A (kinesin family member 1A)
- LY6G6C (lymphocyte antigen 6 family member G6C)
- MBP (myelin basic protein)
- MGST3 (microsomal glutathione S-transferase 3)
- PEG10 (paternally expressed 10)
- RPS23 (ribosomal protein S23)
- RPS6KB2 (ribosomal protein S6 kinase B2)
- SERF2 (small EDRK-rich factor 2)
- SIN3B (SIN3 transcription regulator family member B)
- TMEM18 (transmembrane protein 18)
- TMEM54 (transmembrane protein 54)
- WDR83OS (WD repeat domain 83 opposite strand)
